Relations of Homo sapiens SAP30 in MSigDB transcription factor motif sets, through Pathway Commons

SAP30 has its expression controlled by FOXO4; LEF1; SP1.